Organism: Danio rerio
Source: FishEnrichr library GO Biological Process 2018
Set type: genes annotated to a Gene Ontology biological process

Genes (15):
brd4, cdc73, cdk12, cdk13, cdk9, eloca, elocb, gtf2f2a, gtf2f2b, leo1, paf1, skic8, supt16h, supt5h, supt6h

Set: positive regulation of transcription elongation from RNA polymerase II promoter (GO:0032968)
